Organism: Aspergillus nidulans FGSC A4
Source: Gene Ontology annotations
Aspect: biological process
Evidence codes: IBA biological aspect of ancestor; IEA electronic annotation

Genes annotated directly (4):
- ANIA_02910 (protein uaX): involved in, IBA
- ANIA_02272 (adenosine kinase): involved in, IBA; IEA
- ANIA_03626 (phosphoribosylaminoimidazole carboxylase ADE2): involved in, IBA
- uaZ: involved in, IEA

Further genes annotated to more specific terms (15):
ANIA_10753, ANIA_04739, ANIA_10837, uaY, aah1, ANIA_10298, ANIA_10903, ade1, ANIA_04603, hxA, ANIA_06993, ANIA_01524, ANIA_06815, ANIA_09083, ANIA_10081

GO term: purine nucleobase metabolic process
The chemical reactions and pathways involving purine nucleobases, one of the two classes of nitrogen-containing ring compounds found in DNA and RNA, which include adenine and guanine.
Identifier: GO:0006144
Synonyms: purine base metabolic process; purine base metabolism
Parent terms: is a nucleobase metabolic process; is a purine-containing compound metabolic process
Child terms with annotated genes: purine nucleobase catabolic process (8); purine nucleobase biosynthetic process (9); adenine metabolic process (6); guanine metabolic process (2); hypoxanthine metabolic process (2); xanthine metabolic process (2)
